# regulation of synaptic transmission, glutamatergic

Organism: Danio rerio
Source: ZFIN single-gene phenotypes, by affected structure or process
Aspect: biological process

Any process that modulates the frequency, rate or extent of glutamatergic synaptic transmission, the process of communication from a neuron to another neuron across a synapse using the neurotransmitter glutamate.

Genes whose perturbation gives this phenotype (1):
- gja9a (gap junction protein alpha 9a): (process quality) gja9a<hu1795/hu1795> ZDB-PUB-110811-5

Identifier: GO:0051966
Parent terms: is a modulation of chemical synaptic transmission
Regulates: regulates synaptic transmission, glutamatergic
